Organism: Homo sapiens
Source: Orphanet rare diseases and associated genes

Associated genes (2):
- KHDC3L (KH domain containing 3 like, subcortical maternal complex member): disease-causing germline mutation(s), PMID:24533231
- NLRP7 (NLR family pyrin domain containing 7): disease-causing germline mutation(s), PMID:19246479 PMID:24533231

Disease: Partial hydatidiform mole
A form of hydatiform mole characterized by abnormal hyperplastic trophoblasts and hydropic villi due to fertilization of a normal ovocyte by two spermatozoa or one abnormal spermatozoon (allowing for some fetal development), and that manifests with vaginal bleeding accompanied by nausea and frequent vomiting, hyperemesis gravidarum, hyperthyroidism and risk of spontaneous miscarriage.
Identifier: ORPHA:254693
Parent terms: is a Hydatidiform mole
